bile acid signaling pathway
Homo sapiens, Rat Genome Database Pathway Ontology annotations

Bile acid binds to and activates several nuclear receptors such as the farnesoid X and liver X receptors as well as a cell surface G-protein- coupled receptor.

Identifier: PW:0001093
Parent terms: is a transcription factor mediated signaling pathway; is a lipid signaling pathway; is a transcription pathway via transcription factor mediated signaling
Evidence codes: IEP expression pattern

Genes annotated directly (3):
- CYP27A1 (cytochrome P450 family 27 subfamily A member 1): IEP PMID:28774887
- CYP7A1 (cytochrome P450 family 7 subfamily A member 1): IEP PMID:28774887
- NR1H4 (nuclear receptor subfamily 1 group H member 4): IEP PMID:28774887
